# PROZ

Organism: Homo sapiens
Source: Harmonizome dataset Pathway Commons Protein-Protein Interactions
Set type: interacting protein
Association: protein-protein associations from low-throughput or high-throughput protein-protein interaction data
Measurement: association by data aggregation

protein Z, vitamin K-dependent plasma glycoprotein. This gene encodes a liver vitamin K-dependent glycoprotein that is synthesized in the liver and secreted into the plasma. The encoded protein plays a role in regulating blood coagulation by complexing with protein Z-dependent protease inhibitor to directly inhibit activated factor X at the phospholipid surface. Deficiencies in this protein are associated with an increased risk of ischemic arterial diseases and fetal loss. Mutations in this gene are the cause of protein Z deficiency. Alternate splicing results in multiple transcript variants. [provided by RefSeq, Jan 2012] (NCBI Entrez Gene Database, 8858)

Genes (4):
- F2 (coagulation factor II, thrombin)
- FURIN (furin, paired basic amino acid cleaving enzyme)
- GGCX (gamma-glutamyl carboxylase)
- HNF4A (hepatocyte nuclear factor 4 alpha)

Link: http://www.ncbi.nlm.nih.gov/gene/8858
